Organism: Homo sapiens
Source: Enrichr library Virus-Host PPI P-HIPSTer 2020
Set type: human proteins that interact, or are predicted to interact, with a virus or viral protein
Resource: http://phipster.org/

Genes (71):
- HEPACAM (hepatic and glial cell adhesion molecule)
- SIRPB1 (signal regulatory protein beta 1)
- NPTN (neuroplastin)
- SCN2B (sodium voltage-gated channel beta subunit 2)
- MXRA8 (matrix remodeling associated 8)
- AP2A1 (adaptor related protein complex 2 subunit alpha 1)
- VSTM4 (V-set and transmembrane domain containing 4)
- CD8A (CD8 subunit alpha)
- CD4 (CD4 molecule)
- KIR3DS1 (killer cell immunoglobulin like receptor, three Ig domains and short cytoplasmic tail 1)
- YWHAB (tyrosine 3-monooxygenase/tryptophan 5-monooxygenase activation protein beta)
- CD48 (CD48 molecule)
- LILRB1 (leukocyte immunoglobulin like receptor B1)
- BTNL9 (butyrophilin like 9)
- JAM2 (junctional adhesion molecule 2)
- JAM3 (junctional adhesion molecule 3)
- TNFRSF14 (TNF receptor superfamily member 14)
- ATM (ATM serine/threonine kinase)
- CTNNB1 (catenin beta 1)
- UBD (ubiquitin like modifier D)
- YWHAH (tyrosine 3-monooxygenase/tryptophan 5-monooxygenase activation protein eta)
- LILRB2 (leukocyte immunoglobulin like receptor B2)
- SLAMF6 (SLAM family member 6)
- MSN (moesin)
- BTNL10P (butyrophilin like 10, pseudogene)
- VSIG4 (V-set and immunoglobulin domain containing 4)
- ARRB2 (arrestin beta 2)
- CEACAM16 (CEA cell adhesion molecule 16, tectorial membrane component)
- EGFR (epidermal growth factor receptor)
- GSK3B (glycogen synthase kinase 3 beta)
- BCAN (brevican)
- CTLA4 (cytotoxic T-lymphocyte associated protein 4)
- ITGA4 (integrin subunit alpha 4)
- VTCN1 (V-set domain containing T cell activation inhibitor 1)
- HAPLN4 (hyaluronan and proteoglycan link protein 4)
- YWHAG (tyrosine 3-monooxygenase/tryptophan 5-monooxygenase activation protein gamma)
- SFN (stratifin)
- SIRPA (signal regulatory protein alpha)
- IGSF8 (immunoglobulin superfamily member 8)
- FN1 (fibronectin 1)
- NECTIN3 (nectin cell adhesion molecule 3)
- TRGV3 (T cell receptor gamma variable 3)
- STAT3 (signal transducer and activator of transcription 3)
- BAG3 (BAG cochaperone 3)
- YWHAE (tyrosine 3-monooxygenase/tryptophan 5-monooxygenase activation protein epsilon)
- GRB2 (growth factor receptor bound protein 2)
- PILRB (paired immunoglobin like type 2 receptor beta)
- ARHGEF4 (Rho guanine nucleotide exchange factor 4)
- CXADR (CXADR cell adhesion molecule)
- NECTIN1 (nectin cell adhesion molecule 1)
- BTNL8 (butyrophilin like 8)
- UBC (ubiquitin C)
- SRPK2 (SRSF protein kinase 2)
- TTN (titin)
- MPZL2 (myelin protein zero like 2)
- YWHAQ (tyrosine 3-monooxygenase/tryptophan 5-monooxygenase activation protein theta)
- SIRPB2 (signal regulatory protein beta 2)
- EZR (ezrin)
- STAT1 (signal transducer and activator of transcription 1)
- VCAM1 (vascular cell adhesion molecule 1)
- TNFRSF1A (TNF receptor superfamily member 1A)
- TIGIT (T cell immunoreceptor with Ig and ITIM domains)
- RAD23B (RAD23 nucleotide excision repair protein B)
- ERMAP (erythroblast membrane associated protein (Scianna blood group))
- NECTIN4 (nectin cell adhesion molecule 4)
- VPREB3 (V-set pre-B cell surrogate light chain 3)
- CD101 (CD101 molecule)
- VSTM2B (V-set and transmembrane domain containing 2B)
- YWHAZ (tyrosine 3-monooxygenase/tryptophan 5-monooxygenase activation protein zeta)
- CDK2 (cyclin dependent kinase 2)
- SRC (SRC proto-oncogene, non-receptor tyrosine kinase)

Set: Human alphaherpesvirus 2 envelope glycoprotein D (gene: US6)
